# DNA-dependent protein kinase activity

Organism: Danio rerio
Source: Gene Ontology annotations
Aspect: molecular function
Evidence codes: IEA electronic annotation

DNA dependent catalysis of the reaction: ATP + a protein = ADP + a phosphoprotein.

Genes annotated directly (1):
- prkdc (protein kinase, DNA-activated, catalytic subunit): enables, IEA

Identifier: GO:0004677
Parent terms: is a protein serine/threonine kinase activity
